protocerebrum
Drosophila melanogaster, FlyBase phenotype annotations (phenotypic class, or the anatomical structure affected)

The most anterior neuromere of the central nervous system, developing from neuroblasts of the labral and ocular segments (Urbach and Technau, 2003; Ito et al., 2014). The protocerebrum comprises many discrete neuropil regions including the central complex and mushroom bodies (Ito et al., 2014).

Identifier: FBbt:00003627
Synonyms: PR; protocerebral neuromere
Parent terms: is a neuromere; part of supraesophageal zone
Child terms with annotated genes: embryonic protocerebrum (5); protocerebral neuroblast (14); larval protocerebrum (120); mushroom body (153); adult protocerebrum (377)
Further genes annotated only to more specific terms: 453

Genes whose perturbation gives this phenotype (8):
- Smox (Smad on X): Smox<1> (somatic clone) PMID:16437159
- drl (derailed): drl<2> (dorsal) PMID:9858681
- futsch (futsch): futsch<olk1> PMID:15772149
- put (punt): put<Δ61> (somatic clone) PMID:16437159
- Fmr1 (Fragile X messenger ribonucleoprotein 1): Fmr1<Δ50M> PMID:20442204
- babo (baboon): babo<9> (somatic clone) PMID:16437159
- tll (tailless): tll<l49> PMID:17070515
- oc (ocelliless): oc<76> PMID:17070515
